Organism: Homo sapiens
Source: Harmonizome dataset DGIdb Drug Targets 2026
Set type: drug
Association: protein-drug associations by data aggregation and curation
Measurement: association by data aggregation

Genes (14):
HDAC7, HDAC10, HDAC5, HDAC4, HDAC9, HDAC8, HDAC2, HDAC3, HDAC1, HDAC6, HDAC11, ERBB2, EGFR, YES1

Set: CUDC-101
Link: https://dgidb.org/results?searchType=drug&searchTerms=CUDC-101
